Organism: Homo sapiens
Source: Harmonizome dataset GeneRIF Biological Term Annotations
Set type: biological term
Association: gene-biological term associations from literature-supported statements describing functions of genes
Measurement: association by literature curation

Genes (16):
CASP3, DEFB1, HLA-DRB1, IDO1, IFNB1, IFNG, IFNGR1, IL10, IL12B, IL12RB1, MASP2, TGFB1, TLR2, TNF, TOLLIP, VDR

Gene set: lepromatous
